Kinome_205
Homo sapiens, DSigDB

Evidence: kinase inhibitor profiling, Roche panel

Targets (4):
- CDC7 (cell division cycle 7): Ki 1.0 nM
- FLT3 (fms related receptor tyrosine kinase 3): Ki 12.5893 nM
- CDK8 (cyclin dependent kinase 8): Ki 3.98107 nM
- PKN2 (protein kinase N2): Ki 10.0 nM
